# Herpes zoster

Organism: Homo sapiens
Source: Enrichr library Jensen DISEASES
Set type: genes associated with a disease
Resource: http://diseases.jensenlab.org/

Genes (9):
- CD8A (CD8 subunit alpha)
- CD79A (CD79a molecule)
- CD4 (CD4 molecule)
- CD40LG (CD40 ligand)
- MIR1276 (microRNA 1276)
- NDUFB8 (NADH:ubiquinone oxidoreductase subunit B8)
- TNFRSF1B (TNF receptor superfamily member 1B)
- RPS24 (ribosomal protein S24)
- IARS1 (isoleucyl-tRNA synthetase 1)
